Organism: Homo sapiens
Source: Harmonizome dataset DGIdb Drug Targets 2026
Set type: drug
Association: protein-drug associations by data aggregation and curation
Measurement: association by data aggregation

Genes (2):
- NFE2L2 (NFE2 like bZIP transcription factor 2)
- AR (androgen receptor)

Set: AZOXYSTROBIN
An aryloxypyrimidine having a 4,6-diphenoxypyrimidine skeleton in which one of the phenyl rings is cyano-substituted at C-2 and the other carries a 2-methoxy-1-(methoxycarbonyl)vinyl substituent, also at C-2. An inhibitor of mitochondrial respiration by blocking electron transfer between cytochromes b and c1, it is used widely as a fungicide in agriculture. (Chemical Entities of Biological Interest Ontology, CHEBI_40909)
Link: https://dgidb.org/results?searchType=drug&searchTerms=AZOXYSTROBIN
